Relations of Homo sapiens SI in MSigDB transcription factor motif sets, through Pathway Commons

SI has its expression controlled by CDX2; HNF1A; MEF2A; PDX1; VSX1.